TSPO (Homo sapiens): relations recorded in curated interaction databases

TSPO interacts with ACE2 (BioGRID) [PMID 36057605]; ADORA3 (BioGRID) [PMID 33961781]; AMIGO1 (IntAct/BioGRID) [PMID 32296183]; AQP3 (BioGRID) [PMID 33961781]; ARF4 (BioGRID) [PMID 26344197]; ATF2 (BIND) [PMID 15546613]; ATP5F1A (BioGRID) [PMID 26344197]; ATP5MG (BioGRID) [PMID 26344197]; ATP5PB (BioGRID) [PMID 26344197]; ATP5PO (BioGRID) [PMID 26344197]; CISD1 (BioGRID) [PMID 26344197]; CLEC10A (IntAct/BioGRID) [PMID 32296183]; CRABP1 (IntAct/BioGRID) [PMID 28514442, 33961781]; CREB3L1 (IntAct/BioGRID) [PMID 25416956, 31515488, 32296183]; DDX3Y (BioGRID) [PMID 33961781]; DENND4A (BIND) [PMID 14980218]; E2F1 (BIND) [PMID 11799066, 11799067]; E2F4 (BIND) [PMID 11799066, 11799067, 15525513, 15782160]; ESR1 (BIND) [PMID 16009131]; EZH2 (BioGRID) [PMID 36517590]; FAM209A (IntAct/BioGRID) [PMID 32296183]; FCER1G (BioGRID) [PMID 32296183]; FOXA1 (BIND) [PMID 16009131]; GPR182 (BioGRID) [PMID 33961781]; H3-4 (BIND) [PMID 15680324].
TSPO interacts with HEATR6 (BIND) [PMID 16009131]; ICAM3 (IntAct/BioGRID) [PMID 32296183]; IFITM3 (BioGRID) [PMID 33961781]; JUN (BIND) [PMID 15546613]; KCNF1 (IntAct/BioGRID) [PMID 32296183]; KIF14 (BioGRID) [PMID 31586073]; LEUTX (IntAct/BioGRID) [PMID 32296183]; LHFPL5 (IntAct/BioGRID) [PMID 32296183]; LRRK2 (IntAct) [PMID 31046837]; LYPD5 (IntAct/BioGRID) [PMID 32296183]; MAP1LC3B (BioGRID) [PMID 33545068]; MEOX2 (BioGRID) [PMID 32296183]; NCR3LG1 (IntAct/BioGRID) [PMID 32296183]; NR2C2 (BioGRID) [PMID 30463901]; POLR2A (BIND) [PMID 15899964, 16009131]; PVR (IntAct/BioGRID) [PMID 32296183]; PYGM (BioGRID) [PMID 33961781]; RBL2 (BIND) [PMID 15525513]; RELA (BIND) [PMID 14527995]; RNF4 (BioGRID) [PMID 29180619]; RRP1B (IntAct) [PMID 20926688]; SLC2A12 (IntAct/BioGRID) [PMID 28514442, 33961781]; SLC5A8 (IntAct/BioGRID) [PMID 28514442, 33961781]; SP1 (BIND) [PMID 14980218]; TAF1 (BIND) [PMID 15899964].
TSPO interacts with TAGLN (IntAct) [PMID 32774160]; TMEM14B (IntAct/BioGRID) [PMID 32296183]; TMEM9 (IntAct/BioGRID) [PMID 32296183]; TMIGD3 (BioGRID) [PMID 33961781]; TP53 (BIND) [PMID 14980218]; TSPOAP1 (BioGRID/HPRD) [PMID 9915832]; VDAC1 (BioGRID) [PMID 26344197]; VDAC2 (BioGRID) [PMID 26344197]; VDAC3 (BioGRID) [PMID 26344197].